Organism: Drosophila melanogaster
Source: FlyEnrichr library GO Biological Process 2018
Set type: genes annotated to a Gene Ontology biological process

Genes (21):
- pins (partner of inscuteable)
- CG9286 (uncharacterized protein)
- asp (abnormal spindle)
- ctp (cut up)
- wake (wide awake)
- Arl2 (ADP ribosylation factor-like 2)
- Slik (Sterile20-like kinase)
- ana2 (anastral spindle 2)
- cno (canoe)
- l(2)gl (lethal (2) giant larvae)
- mud (mushroom body defect)
- Ran (Ran)
- msps (mini spindles)
- aPKC (atypical protein kinase C)
- htt (huntingtin)
- cv-c (crossveinless c)
- dsh (dishevelled)
- CG7794 (uncharacterized protein)
- dlg1 (discs large 1)
- Lis-1 (Lissencephaly-1)
- nudE (nudE)

Set: establishment of mitotic spindle orientation (GO:0000132)
